# MPT_DECREASED_TUMOR_LATENCY

Organism: Mus musculus
Source: MSigDB 2026.2.Mm, tumour phenotype ontology

earlier onset of tumor occurrence than expected

Members (24):
Aldh2 Brca2 Bub1 Bub1b Clspn Dclre1a Egr1 Ercc2 Foxo3 Gt(ROSA)26Sor Ifng Il22ra2 Klf10 Lox Mcm3 Mir203 Nbn Pcsk6 Ppp2r5a Prf1 Ranbp2 Rasal2 Tnfaip8l3 Trp53

Exact source: MP:0010308
